# phlebitis

Organism: Mus musculus
Source: Mouse Genome Informatics, Mammalian Phenotype annotations of single-gene genotypes

inflammation of a vein

Genes whose perturbation gives this phenotype (3):
- Lat (linker for activation of T cells): Lat<tm1.1Mal>/Lat<tm1.1Mal> PMID:29902238
- Pex1 (peroxisomal biogenesis factor 1): Pex1<tm1.1Hrw>/Pex1<tm1.1Hrw> PMID:31207289
- Tgfb1 (transforming growth factor, beta 1): Tgfb1<tm1N>/Tgfb1<tm1N> PMID:8421714

Identifier: MP:0010140
Synonyms: vein inflammation; venous inflammation
Parent terms: is a blood vessel inflammation
